Organism: Homo sapiens
Source: Rat Genome Database disease ontology annotations
Further genes annotated only to more specific terms: 15281
Evidence codes: EXP inferred from experiment; IDA direct assay; IEP expression pattern

Genes annotated directly (5):
- CDKN2A (cyclin dependent kinase inhibitor 2A): EXP from CTD PMID:17300232
- MSH2 (mutS homolog 2): IEP PMID:16288216
- MSH6 (mutS homolog 6): IDA PMID:16288216
- TP53 (tumor protein p53): EXP from CTD PMID:17300232
- WNT7A (Wnt family member 7A): EXP from CTD PMID:15751030

Disease: Urogenital Neoplasms
Tumors or cancer of the UROGENITAL SYSTEM in either the male or the female.
Identifier: DOID:9007150
Synonyms: Genito urinary Cancer; Genitourinary Cancer; Genito-urinary Cancers; Genitourinary Cancers; Genito-urinary Neoplasm; Genitourinary Neoplasm
Parent terms: is a Neoplasms by Site; is a Urogenital Diseases
Child terms with annotated genes: reproductive organ benign neoplasm (44); Male Genital Neoplasms (2072); Urologic Neoplasms (9053); Female Genital Neoplasms (14337); reproductive system neoplasm (14485)
